Organism: Homo sapiens
Source: Enrichr library DGIdb Drug Targets 2024
Set type: protein targets of a drug or compound
Resource: https://dgidb.org/

Genes (10):
KRAS, MAP2K1, MAP2K4, MAP2K2, BRAF, MAP2K5, MAP2K7, NF1, MAP2K3, MAP2K6

Set: GDC 0973
